Gene set: plague
Species: Homo sapiens
Database: Harmonizome dataset DISEASES Text-mining Gene-Disease Association Evidence Scores
Description: A primary bacterial infectious disease that results_in infection, located_in lymph node, located_in vasculature or located_in lungs, has_material_basis_in Yersinia pestis, which is transmitted_by oriental rat flea (Xenopsylla cheopis) infected by feeding on rodents and other mammals, transmitted_by air, transmitted_by direct contact or transmitted_by ingestion of contaminated undercooked food. (Human Disease Ontology, DOID_3482)
Set type: disease
Association: gene-disease associations from automated text-mining of biomedical literature
Measurement: association by text-mining

Genes (177):
ARMC1, CTSC, CDH3, TIGD1, HMSD, PTPN12, PTPRD, KAT2B, CCR5, PLG, LY75, MEST, PTPN11, ACOT8, PTPN1, PARP10, GAP43, PTS, SF3B2, GALM, NR2C2, TLR4, TNF, CARD17P, GNAI1,
MTMR11, WARS1, PSMC5, TLR2, CD79A, PIGC, CRY2, SERPINF2, PIGY, TKFC, CD4, KIR2DS4, MGAM, CRY1, CLEC6A, CLEC4A, PTPN3, RND1, AGPS, PKP3, SUMF2, RIMS1, NSG2, HCFC1, MYLIP,
NDUFAB1, TNFRSF11A, TLR6, CNOT1, BRD3, DHRS2, TTK, RBBP9, VDAC2, REEP5, NAGS, WDHD1, NCR3, DTYMK, CHST3, MYD88, CSN1S1, PGLYRP1, PKP1, PRKCD, OCM2, DUSP3, SAMM50, OCM, ZFHX3,
DCSTAMP, CCNE1, ACHE, A4GALT, APOLD1, CELA3B, METTL13, TLR1, TST, TDG, SNRPA, TLR10, ABHD14A, LSR, RETNLB, UPK2, TNFRSF13B, RGMB, PLCH2, HTRA1, NLRP12, IL10, REST, ARHGAP1, LCK,
PPP1R14A, DUT, GH1, CHRM2, FYB1, ROM1, VDAC1, ITGAM, CASP3, MX2, BCHE, STAB2, TMPRSS15, DHX9, CES1, ARPP21, NFE2, CAT, SERPIND1, CD83, PSMA7, ASPN, TFPI, MNX1, TIE1,
IL17A, GYPA, CXCL1, UBA52, DEFB1, GAB2, CXCR2, MEGF6, ABCG8, CTNND1, FOXG1, ABCG5, PIN1, MAP1B, CIB1, OCA2, TLR5, NKX2-1, PRIMA1, CDH2, UBC, ALB, MSMB, TAS1R3, RPS27A,
PLA2G6, TLR3, TOX, KRT10, RIPK1, IRF3, DNAH8, TCHH, ADORA1, PADI4, GLO1, CXCL5, CXCL2, CFD, ACO2, LGALS7, CDC25A, G6PD, CCL20, LCT, DDIT3, CAMP, CDC42, CCR7, CCR2,
NOS2, CBS
